# GO0002326 b cell lineage commitment

Organism: Homo sapiens
Source: miEAA, miRWalk GO mature

microRNAs (66):
- hsa-let-7a-5p
- hsa-miR-1-3p
- hsa-miR-101-5p
- hsa-miR-103a-3p
- hsa-miR-10b-5p
- hsa-miR-124-3p
- hsa-miR-125a-5p
- hsa-miR-125b-5p
- hsa-miR-1285-3p
- hsa-miR-136-5p
- hsa-miR-143-3p
- hsa-miR-148a-3p
- hsa-miR-150-5p
- hsa-miR-153-3p
- hsa-miR-15a-5p
- hsa-miR-15b-5p
- hsa-miR-16-5p
- hsa-miR-17-5p
- hsa-miR-181a-5p
- hsa-miR-181b-5p
- hsa-miR-181c-5p
- hsa-miR-181d-5p
- hsa-miR-182-5p
- hsa-miR-192-5p
- hsa-miR-195-5p
- hsa-miR-196b-5p
- hsa-miR-200b-3p
- hsa-miR-200c-3p
- hsa-miR-204-5p
- hsa-miR-20a-5p
- hsa-miR-21-5p
- hsa-miR-214-3p
- hsa-miR-215-5p
- hsa-miR-221-3p
- hsa-miR-222-3p
- hsa-miR-24-2-5p
- hsa-miR-25-3p
- hsa-miR-27a-3p
- hsa-miR-296-5p
- hsa-miR-29a-3p
- hsa-miR-29b-3p
- hsa-miR-29c-3p
- hsa-miR-30d-5p
- hsa-miR-320a-3p
- hsa-miR-324-5p
- hsa-miR-342-3p
- hsa-miR-34a-5p
- hsa-miR-34b-3p
- hsa-miR-34b-5p
- hsa-miR-34c-5p
- hsa-miR-365a-3p
- hsa-miR-375-3p
- hsa-miR-380-5p
- hsa-miR-429
- hsa-miR-449a
- hsa-miR-451a
- hsa-miR-454-3p
- hsa-miR-485-5p
- hsa-miR-504-5p
- hsa-miR-605-5p
- hsa-miR-608
- hsa-miR-612
- hsa-miR-615-3p
- hsa-miR-630
- hsa-miR-7-5p
- hsa-miR-96-5p
